Compound: CLADRIBINE
Species: Homo sapiens
Database: DGIdb

Targets (15):
- YES1 (YES proto-oncogene 1, Src family tyrosine kinase): DTC
- DIABLO (diablo IAP-binding mitochondrial protein): NCI
- RRM2 (ribonucleotide reductase regulatory subunit M2): PharmGKB
- IL2RA (interleukin 2 receptor subunit alpha): NCI
- TP53 (tumor protein p53): DTC
- TGFB1 (transforming growth factor beta 1): NCI
- DCK (deoxycytidine kinase): NCI
- RRM1 (ribonucleotide reductase catalytic subunit M1): PharmGKB
- ADA (adenosine deaminase): TTD
- BCL2L2 (BCL2 like 2): NCI
- RRM2B (ribonucleotide reductase regulatory TP53 inducible subunit M2B): PharmGKB
- XIAP (X-linked inhibitor of apoptosis): NCI
- CDKN1A (cyclin dependent kinase inhibitor 1A): NCI
- NT5C1A (5'-nucleotidase, cytosolic IA): PharmGKB
- NFE2L2 (NFE2 like bZIP transcription factor 2): DTC
